Organism: Drosophila melanogaster
Source: Alliance of Genome Resources curated wild-type expression

Genes expressed here (1):
- Gr64f (Gustatory receptor 64f): (adult stage, in situ reporter) PMID:25702577

Structure: sugar-sensing neuron of the leg
Sensory neuron that responds to sugars and innervates a taste bristle in the leg. These are characterized by expression of gustatory receptors Gr61a and Gr64f, with varying combinations of other Gr64 genes, Gr5a and Gr43a (Ling et al., 2014).
Identifier: FBbt:00048210
Parent terms: is a leg taste bristle chemosensory neuron; is a sugar-sensing neuron of taste bristle
